# D-336MG

Organism: Homo sapiens
Source: Harmonizome dataset Sanger Dependency Map Cancer Cell Line Proteomics
Set type: cell line
Association: gene-cell line associations by differential expression of genes across cell lines
Measurement: protein expression by mass spectrometry

Higher abundance (100):
ANAPC7, GCC1, COL12A1, RPGRIP1L, CPSF4, P4HA2, PGM1, PCOLCE, LAMC3, PGM3, CLIC4, CRTAP, LOC101926989, FLNA, TTI1, PPP1R12A, EML3, P3H1, TUB, MRC2, GOPC, WASF1, POFUT2, MRPS14, IFT74,
P4HA1, TMEM209, TRMT1L, DYNC2H1, MIPEP, PALLD, EIF2D, KPNA6, CAPZB, LRRC41, POLR3C, COL11A1, COL5A2, GMPPB, COL6A1, LOC105375357, MAD2L2, FLNC, HELLS, STRN, LOC100129636, RPP30, MXRA8, RAB24, FBXL18,
TGFB1, SH3GLB1, TPM2, COL5A1, BCAP29, CSRP2, CNN3, NEK7, LMCD1, IRAK1, PAFAH1B1, PPP1CB, ATP6V1F, KIAA1671, TUBB6, DDX10, WARS2, RAB27B, PLOD1, MAP7D1, PELO, OFD1, DYNLL1P7, MSK32, ARID1B,
TFIP11, PGM5, HDLBP, PPIC, ZWINT, ARG2, SDE2, TMEM263, GDE1, SEC13, EXOC6B, PDIA5, ENPP1, GPX7, MAP1A, ARID2, FAM114A1, SFI1, FKBP9, ZMYM4, WDR74, SPARC, COQ6, PRP4K, PPL

Lower abundance (99):
LOC646626, NMI, LOC105375028, TRMT10C, NDUFA2, NOP2, RBM5, TRAPPC2L, SNRPD2, OR52N2, GSTZ1, HOXD3, QSOX1, ERAL1, RAB9A, PNPT1, DNAJA3, BCL2L13, COA6, NUCLEOLIN, MRGBP, WDR43, NAT10, NDUFA5, RFT1,
TYK2, PHB1, BPTF, SMARCD3, SF3B2, ISOC2, STAG2, NHP2, MRPS12, HAUS4, AUH, LOC105374084, FBLL1, PRTFDC1, MRPS31, BKGD, NDUFAF7, FBL, MED22, GNL3L, NDUFA10, TUFM, MSL1, SUCLA2, COX4I1,
YME1L1, ATP2B2, HSPD1, TECPR2, FAM193B, DUS3L, EBNA1BP2, NDUFA6, OSBPL3, PHC2, RBMXL1, NOLC1, PRPF40A, OXA1L, PAM16, NDUFS5, NDUFB10, NDUFA9, DHX33, MRPS26, EEIG2, NOL7, RRP12, YARS2, PDHX,
NDUFS8, NOP58, RBM17, ATG7, TFAM, JMJD7, NDUFS3, TOMM5, DIAPH3, TRAP1, PDCD11, NDUFS1, PRDX3, ZFTRAF1, TIMM13, LRPPRC, MRPS34, IK, RCOR1, HNRNPF, DDX24, RPS6KB1, MRPL14, VRK1

Link: https://cellmodelpassports.sanger.ac.uk/passports/SIDM00620
